meiotic DNA repair synthesis
Xenopus tropicalis, Gene Ontology annotations

During meiosis, the synthesis of DNA proceeding from the broken 3' single-strand DNA end that uses the homologous intact duplex as the template.

Identifier: GO:0000711
Parent terms: is a DNA synthesis involved in DNA repair; is a meiosis I cell cycle process
Aspect: biological process
Evidence codes: IBA biological aspect of ancestor; IEA electronic annotation

Genes annotated directly (2):
- spata22 (spermatogenesis associated 22): acts upstream of or within, IEA
- sycp1 (synaptonemal complex protein 1): involved in, IBA
